CMP biosynthetic process
Homo sapiens, Gene Ontology annotations

The chemical reactions and pathways resulting in the formation of CMP, cytidine monophosphate.

Identifier: GO:0009224
Synonyms: CMP anabolism; CMP biosynthesis; CMP formation; CMP synthesis
Parent terms: is a pyrimidine ribonucleoside monophosphate biosynthetic process; is a pyrimidine ribonucleotide biosynthetic process; is a CMP metabolic process
Aspect: biological process
Evidence codes: IEA electronic annotation

Genes annotated directly: involved in, IEA (4):
- DCK (deoxycytidine kinase)
- UCK1 (uridine-cytidine kinase 1)
- UCK2 (uridine-cytidine kinase 2)
- UCKL1 (uridine-cytidine kinase 1 like 1)
